GO term: T-helper 1 cell lineage commitment
Species: Sus scrofa
Database: Gene Ontology annotations
Description: The process in which a CD4-positive, alpha-beta T cell becomes committed to becoming a T-helper 1 cell, a CD4-positive, alpha-beta T cell specialized to promote immunological processes often associated with resistance to intracellular bacteria, fungi, and protozoa, and pathological conditions such as arthritis.
Identifier: GO:0002296
Synonyms: T-helper 1 cell fate commitment; Th1 cell lineage commitment; Th1 fate commitment
Parent terms: is a T-helper cell lineage commitment; part of T-helper 1 cell differentiation
Aspect: biological process
Evidence codes: IEA electronic annotation

Genes annotated directly (3):
- MTOR (mechanistic target of rapamycin kinase): involved in, IEA
- TBX21 (T-box transcription factor 21): involved in, IEA
- SPN (sialophorin): involved in, IEA
